microRNA set: UCCUUGC
Species: Homo sapiens
Database: miEAA, miRBase Seed family mature

microRNAs (1):
hsa-miR-502-5p
